Increased Mean Systemic Arterial Blood Pressure MP:0004875
Mus musculus, Enrichr library MGI Mammalian Phenotype Level 4 2024

Set type: genes associated with a phenotype
Resource: http://www.informatics.jax.org/

Genes (40):
Eln, Npr1, Ctsa, Ednrb, Drd2, Wnk1, Adora2b, Gper1, Vgf, Nos2, Gdnf, Edn1, Calca, Apex1, Ptgs1, Kcnk6, Gcm1, Cd44, Lepr, Prkg1, Dll1, Nedd4l, Agtr2, Smtn, Thbs1,
Slc4a7, Galc, Kcnn4, Nek8, Ddah1, Agtrap, Vav3, P2rx4, Ptger1, Nr3c1, Kcnj11, Nos3, Gpr37l1, Vav2, Cd47
